Organism: Homo sapiens
Source: Rat Genome Database disease ontology annotations
Evidence codes: IAGP association of genotype and phenotype

Genes annotated directly (1):
- TACO1 (translational activator of cytochrome c oxidase I): IAGP from OMIM; IAGP from ClinVar PMID:16199547; IAGP from ClinVar PMID:19503089; 2 more

Disease: mitochondrial complex IV deficiency nuclear type 8
A COX deficiency, benign infantile mitochondrial myopathy characterized by normal early development followed by the onset of slowly progressive decline in neurologic function in the first decade of life resulting in gait difficulties, spasticity, dysarthria, hypotonia, and variable intellectual disability that has material basis in homozygous mutation in the TACO1 gene on chromosome 17q23.3.
Identifier: DOID:0070495
Synonyms: MC4DN8; TACO1-related condition
Parent terms: is a autosomal recessive disease; is a COX deficiency, benign infantile mitochondrial myopathy
